# PD070600

Organism: Homo sapiens
Source: Probes & Drugs

Targets (7):
- RORC (RAR related orphan receptor C): biochemical pActivity 6.75
- PPP1CA (protein phosphatase 1 catalytic subunit alpha): biochemical pActivity 7.82
- ALDH1A1 (aldehyde dehydrogenase 1 family member A1): biochemical pActivity 5.45
- HPGD (15-hydroxyprostaglandin dehydrogenase): biochemical pActivity 5.55
- PPP1CC (protein phosphatase 1 catalytic subunit gamma): biochemical pActivity 8.8
- PPP2CA (protein phosphatase 2 catalytic subunit alpha): biochemical pActivity 6.8
- THRB (thyroid hormone receptor beta): biochemical pActivity 7.65
